(R,R)-butanediol dehydrogenase activity
Saccharomyces cerevisiae S288C, Gene Ontology annotations

Catalysis of the reversible reaction: (R,R)-butane-2,3-diol + NAD+ = (R)-acetoin + NADH + H+.

Identifier: GO:0000721
Parent terms: is a oxidoreductase activity, acting on the CH-OH group of donors, NAD or NADP as acceptor
Aspect: molecular function
Evidence codes: IBA biological aspect of ancestor; IDA direct assay; IEA electronic annotation; RCA reviewed computational analysis

Genes annotated directly (2):
- BDH1 ((R,R)-butanediol dehydrogenase): enables, IDA PMID:10938079; IEA; IBA; RCA (part of butanediol catabolic process; occurs in cytosol; has input (R,R)-butane-2,3-diol; has input NAD(1-); has output hydron); 3 more
- BDH2 (putative dehydrogenase BDH2): enables, IBA
